# reexpress

Organism: Homo sapiens
Source: Harmonizome dataset GeneRIF Biological Term Annotations
Set type: biological term
Association: gene-biological term associations from literature-supported statements describing functions of genes
Measurement: association by literature curation

Genes (7):
APC, CDH1, CDKN1A, CDKN2B, ID4, NANOG, PTPN6
